# skin squamous cell carcinoma

Organism: Xenopus laevis
Source: Alliance of Genome Resources disease annotations
Evidence codes: IEA electronic annotation

A skin carcinoma that has material basis in squamous cells.

Associated genes (5):
- ctcf.S (CCCTC-binding factor S homeolog): implicated via orthology, IEA based on CTCF (Hsa)
- knstrn.L (kinetochore localized astrin (SPAG5) binding protein L homeolog): implicated via orthology, IEA based on KNSTRN (Hsa)
- ddx5.S (DEAD-box helicase 5 S homeolog): marker via orthology, IEA based on DDX5 (Hsa)
- ctcf.L (CCCTC-binding factor L homeolog): implicated via orthology, IEA based on CTCF (Hsa)
- ddx5.L (DEAD-box helicase 5 L homeolog): marker via orthology, IEA based on DDX5 (Hsa)

Further genes annotated to more specific terms (2):
tgfbr1.L, tgfbr1.S

Identifier: DOID:3151
Synonyms: cutaneous squamous cell carcinoma; epidermoid skin carcinoma; spinous cell carcinoma; squamous cell carcinoma of skin
Parent terms: is a squamous cell carcinoma; is a skin carcinoma
Child terms with annotated genes: keratoacanthoma (2)
